Organism: Mus musculus
Source: miEAA, miRTarBase mature

microRNAs (14):
- mmu-miR-5125
- mmu-miR-337-3p
- mmu-miR-767
- mmu-miR-3058-5p
- mmu-miR-27a-3p
- mmu-miR-27b-3p
- mmu-miR-495-3p
- mmu-miR-1192
- mmu-miR-673-5p
- mmu-miR-5123
- mmu-miR-3966
- mmu-miR-802-5p
- mmu-miR-425-5p
- mmu-miR-770-5p

microRNA set: Lsm6
